Organism: Danio rerio
Source: Alliance of Genome Resources disease annotations
Evidence codes: IEA electronic annotation

Associated genes (1):
- park7: implicated via orthology, IEA based on DJ-1α (Dme), PARK7 (Hsa), Park7 (Mmu), dj-1β (Dme)

Disease: Parkinson's disease 7
An early-onset Parkinson's disease that has material basis in homozygous or compound heterozygous mutation in the PARK7 gene on chromosome 1p36.
Identifier: DOID:0060370
Synonyms: autosomal recessive early-onset Parkinson's disease 7; autosomal recessive early-onset Parkinson disease 7; PARK7; PARK7-RELATED DISORDERS; Parkinson disease 7
Parent terms: is a autosomal recessive disease; is a early-onset Parkinson's disease
